Organism: Mus musculus
Source: DoRothEA, low-confidence levels D and E
Confidence scale: A (highest, curated) to E (lowest, predicted from motifs or co-expression)

Confidence D, positive mode of regulation (186):
Abca4, Ablim3, Acap2, Adgrb3, Adgrv1, Adipoq, Aldh1a2, Angptl2, Ank3, Ano10, Antxr2, Anxa3, Arhgap12, Arhgap22, Ark2c, Arl5a, Astn2, Avl9, B4galnt4, Best1, Bhlhe40, Bloc1s4, Brd4, Cacnb4, Cap1,
Cc2d2a, Cdcp1, Cdh23, Cdkal1, Cfap263, Cfap74, Chchd6, Clec16a, Cnih3, Col15a1, Colgalt2, Cpeb4, Cped1, Cpne5, Cpq, Crtac1, Ctbs, Cyfip2, Cyria, Deup1, Dnajb12, Dock2, Dpf3, Dtnbp1, Dysf,
Edar, Epas1, Erg, Ern1, F2rl3, Fam114a1, Fam187b, Fam89a, Fbxo42, Ffar3, Fhl2, Fndc3b, Fosl2, Gab2, Gdf15, Gmpr, Gng12, Gprin3, Gse1, H3f3b, Hkdc1, Hs1bp3, Ifi208, Ifi213, Ifi214,
Igf2bp2, Il1a, Irag1, Itga8, Itga9, Itgb3, Itpr2, Kcng1, Kcnmb2, Kctd14, Laptm5, Lmo2, Lonp2, Lrba, Map1lc3b, Marchf3, Marf1, Masp1, Megf11, Metap1d, Mlph, Msr1, Mthfr, Myh9, Nav1,
Nav2, Neb, Nhlh1, Nkap, Nsmaf, Odf1, Oosp1, Or8s16, Pcbp1, Pcyt1a, Pdlim5, Pi4kb, Pias1, Pim1, Pip4k2a, Ppbp, Prkcb, Prpf31, Prss23, Ptpn12, Ptpn9, Ptprr, Pttg1ip, Pum1, Rab11a,
Rab33a, Rab7, Rbck1, Reln, Rhag, Rho, Rnf157, Rock2, Rp1, Rpgr, Rtn4, S100a2, Sdc3, Sel1l, Serpine1, Slc22a15, Slc22a23, Slc35f6, Slc6a6, Slit3, Smad6, Smad7, Snx9, Sox7, Spire1,
Sptan1, Sptbn1, St3gal2, Stard10, Stat3, Stk40, Strip1, Stxbp5, Susd1, Tbcd, Tbx15, Tbx6, Thada, Tkt, Tmem120b, Tnr, Tns3, Trib3, Trp53bp2, Tsc22d2, Tyw2, Ube2h, Ubr3, Usp20, Usp6nl,
Utp11, Vps13d, Vsir, Wdr11, Wipi1, Xpc, Xpo6, Zc3hav1, Zfp36l2, Zmynd8, Zzef1

Transcription factor: Zfy1 (zinc finger protein 1, Y-linked)
